Compound: PD119695
Species: Homo sapiens
Database: Probes & Drugs

Targets (4):
- GRM4 (glutamate metabotropic receptor 4): cellular pActivity 6.66
- HTR2B (5-hydroxytryptamine receptor 2B): biochemical pActivity 5.8
- KCNH2 (potassium voltage-gated channel subfamily H member 2): biochemical pActivity 5.6
- MTNR1A (melatonin receptor 1A): biochemical pActivity 6.04
